# impaired short-term object recognition memory

Organism: Mus musculus
Source: Mouse Genome Informatics, Mammalian Phenotype annotations of single-gene genotypes

impaired ability of short-term memory to recognize objects during the first few minutes after training

Genes whose perturbation gives this phenotype (10):
- Asns (asparagine synthetase): Asns<tm1a(EUCOMM)Wtsi>/Asns<tm1a(EUCOMM)Wtsi> PMID:24139043; Asns<tm1a(EUCOMM)Wtsi>/Asns<+> PMID:24139043
- Atp6v1b2 (ATPase, H+ transporting, lysosomal V1 subunit B2): Atp6v1b2<tm1Yoyu>/Atp6v1b2<tm1Yoyu> PMID:31257146; Atp6v1b2<tm1Yoyu>/Atp6v1b2<+> PMID:31257146
- Brd7 (bromodomain containing 7): Brd7<tm1.2Ligy>/Brd7<tm1.2Ligy> PMID:25721744
- Carf (calcium response factor): Carf<tm1.1Aew>/Carf<tm1.1Aew> PMID:20519520
- Dcdc2a (doublecortin domain containing 2a): Dcdc2a<tm1.2Jjlo>/Dcdc2a<tm1.2Jjlo> PMID:21883923
- Dtnbp1 (dystrobrevin binding protein 1): Dtnbp1<sdy>/Dtnbp1<sdy> PMID:18984010; Dtnbp1<sdy>/Dtnbp1<+> PMID:18984010
- Nat8l (N-acetyltransferase 8-like): Nat8l<tm1.2Meck>/Nat8l<tm1.2Meck> PMID:33638175
- Rimkla (ribosomal modification protein rimK-like family member A): Rimkla<tm1.1Meck>/Rimkla<tm1.1Meck> PMID:33638175
- Slc6a8 (solute carrier family 6 (neurotransmitter transporter, creatine), member 8): Slc6a8<tm1.2Clar>/Y PMID:21249153; Slc6a8<tm1.2Lbar>/Y PMID:27466184
- Tafa2 (TAFA chemokine like family member 2): Tafa2<tm1Zgwg>/Tafa2<tm1Zgwg> PMID:30137205

Identifier: MP:0014365
Synonyms: decreased short-term recognition memory; short-term recognition memory deficit
Parent terms: is a abnormal short-term object recognition memory
